Organism: Homo sapiens
Source: KEA3, BioGRID 2021 library
Content: binding partners from BioGRID

Interacting proteins (91):
HSF1, GRSF1, PLEKHA4, CIC, PGRMC1, HSCB, PDHA1, GFM2, MTRES1, PDK4, FASTKD5, CYLD, MRPL11, DHX30, HNRNPM, VIRMA, CS, EGFR, HLTF, CCT8, SYT12, UTRN, PMPCA, MTG2, ECD,
HSPD1, AUH, DLD, C1QBP, PMPCB, MRRF, WWOX, VCP, CCT7, HINT2, EXD2, CUL4A, TCP1, TFAM, PDK2, ESR1, MRPL58, GATD3, INS, APP, METTL17, LRPPRC, PDHB, ESR2, MTRF1L,
GFM1, ACAP2, TSFM, DLAT, STAT5A, TRMT61B, CCT2, TRUB2, CCDC90B, HDHD5, MTIF3, RECQL4, CCT4, METTL15, SSBP1, MDH2, RMND1, MTRF1, FASTKD2, CCT5, PDK1, DNLZ, PDHX, MTIF2, LONP1,
CCT3, PDHA2, ACAD9, VWA8, RPUSD4, TACO1, CCT6A, NDUFS7, UBR7, FOXD4, TNIP2, TUFM, MRM1, EIF1AX, FASTKD4, CLPP

Kinase: PDK3 (pyruvate dehydrogenase kinase 3)
